Organism: Homo sapiens
Source: miEAA, TransmiR Transcription factors precursor

microRNAs (8):
- hsa-mir-10396a
- hsa-mir-12136
- hsa-mir-3124
- hsa-mir-3648-2
- hsa-mir-4485
- hsa-mir-663a
- hsa-mir-766
- hsa-mir-943

microRNA set: SIRT6
